Organism: Caenorhabditis elegans
Source: WormBase anatomy annotations

Genes expressed here (2):
- lin-17 (Frizzled-4): WBPaper00002543
- lin-29 (C2H2-type domain-containing protein;Zinc finger transcription factor lin-29): WBPaper00003403

Structure: B.pa
post-embryonic cell of pedigree B.pa
Identifier: WBbt:0007072
Parent terms: is a post-embryonic cell
